Organism: Canis lupus familiaris
Source: Gene Ontology annotations
Aspect: biological process
Evidence codes: IEA electronic annotation

Genes annotated directly (1):
- HLA-DMB: involved in, IEA

GO term: positive regulation of T cell activation via T cell receptor contact with antigen bound to MHC molecule on antigen presenting cell
Any process that activates or increases the frequency, rate or extent of T cell activation via T cell receptor contact with antigen bound to MHC molecule on antigen presenting cell.
Identifier: GO:2001190
Synonyms: positive regulation of T lymphocyte activation via T cell receptor contact with antigen bound to MHC molecule on antigen presenting cell; positive regulation of T-cell activation via T cell receptor contact with antigen bound to MHC molecule on antigen presenting cell; positive regulation of T-lymphocyte activation via T cell receptor contact with antigen bound to MHC molecule on antigen presenting cell
Parent terms: is a positive regulation of immune effector process; is a positive regulation of immune response; is a positive regulation of T cell activation; is a regulation of T cell activation via T cell receptor contact with antigen bound to MHC molecule on antigen presenting cell
Regulates: positively regulates T cell activation via T cell receptor contact with antigen bound to MHC molecule on antigen presenting cell
